microRNA set: positive regulation of endothelial cell migration (GO:0010595)
Species: Homo sapiens
Database: miEAA, GO Annotations indirect mature

microRNAs (1100):
hsa-miR-6739-5p, hsa-miR-6507-3p, hsa-miR-4302, hsa-miR-3176, hsa-miR-562, hsa-miR-7160-5p, hsa-miR-504-5p, hsa-miR-7151-3p, hsa-miR-4522, hsa-miR-373-3p, hsa-miR-153-3p, hsa-miR-6817-3p, hsa-miR-1206, hsa-miR-4433a-3p, hsa-miR-489-3p, hsa-miR-5591-5p, hsa-miR-6783-5p, hsa-miR-19b-3p, hsa-miR-6887-3p, hsa-miR-500a-3p, hsa-miR-3121-5p, hsa-miR-608, hsa-miR-6776-5p, hsa-miR-3180, hsa-miR-4495,
hsa-miR-4757-3p, hsa-miR-519d-5p, hsa-miR-203a-3p, hsa-miR-506-5p, hsa-miR-6875-5p, hsa-miR-4273, hsa-miR-6831-3p, hsa-miR-4659b-3p, hsa-miR-4270, hsa-let-7c-3p, hsa-miR-4468, hsa-miR-346, hsa-miR-30a-5p, hsa-miR-4639-3p, hsa-miR-1295b-3p, hsa-miR-8064, hsa-miR-3179, hsa-miR-2681-3p, hsa-miR-6777-5p, hsa-miR-3929, hsa-miR-5001-3p, hsa-miR-4518, hsa-miR-548aj-5p, hsa-miR-4753-5p, hsa-miR-548h-3p,
hsa-miR-27b-5p, hsa-miR-3654, hsa-miR-200a-3p, hsa-miR-466, hsa-miR-215-5p, hsa-miR-548am-3p, hsa-miR-1264, hsa-miR-197-3p, hsa-miR-654-3p, hsa-miR-223-3p, hsa-miR-1-3p, hsa-miR-1343-3p, hsa-miR-412-3p, hsa-miR-5582-3p, hsa-miR-3915, hsa-miR-4441, hsa-miR-487b-3p, hsa-miR-34c-5p, hsa-miR-1275, hsa-miR-5089-5p, hsa-miR-1321, hsa-miR-548x-3p, hsa-miR-6516-5p, hsa-miR-2276-3p, hsa-miR-6499-3p,
hsa-miR-455-3p, hsa-miR-670-3p, hsa-miR-4525, hsa-miR-4755-5p, hsa-miR-4682, hsa-miR-324-5p, hsa-miR-5087, hsa-miR-6731-5p, hsa-let-7f-5p, hsa-miR-127-3p, hsa-miR-142-5p, hsa-miR-516a-3p, hsa-miR-3917, hsa-miR-135a-5p, hsa-miR-649, hsa-miR-4439, hsa-miR-5193, hsa-miR-4670-3p, hsa-miR-188-5p, hsa-miR-4300, hsa-miR-655-5p, hsa-miR-331-3p, hsa-miR-583, hsa-miR-1-5p, hsa-miR-6810-5p,
hsa-miR-6124, hsa-miR-27b-3p, hsa-miR-548f-5p, hsa-miR-6745, hsa-miR-4769-5p, hsa-miR-4505, hsa-miR-7106-5p, hsa-miR-1285-3p, hsa-miR-4423-5p, hsa-miR-6821-5p, hsa-miR-4524a-3p, hsa-miR-4637, hsa-miR-708-5p, hsa-miR-514a-5p, hsa-miR-1976, hsa-let-7g-5p, hsa-miR-557, hsa-miR-5088-3p, hsa-miR-30e-5p, hsa-miR-205-5p, hsa-miR-141-3p, hsa-miR-7114-5p, hsa-miR-4773, hsa-miR-93-5p, hsa-miR-8069,
hsa-miR-6742-5p, hsa-miR-194-5p, hsa-miR-6884-3p, hsa-miR-216a-5p, hsa-miR-214-5p, hsa-miR-6765-3p, hsa-miR-330-5p, hsa-miR-6735-3p, hsa-miR-185-5p, hsa-miR-505-3p, hsa-miR-4480, hsa-miR-3689f, hsa-miR-4472, hsa-miR-6800-5p, hsa-miR-942-5p, hsa-miR-378d, hsa-miR-603, hsa-miR-4665-5p, hsa-miR-6825-5p, hsa-miR-2467-3p, hsa-miR-16-5p, hsa-miR-1202, hsa-miR-363-3p, hsa-miR-6760-3p, hsa-miR-6721-5p,
hsa-miR-548a-3p, hsa-miR-450a-2-3p, hsa-miR-375-3p, hsa-miR-3120-5p, hsa-miR-199a-3p, hsa-miR-429, hsa-miR-6801-5p, hsa-miR-4727-5p, hsa-miR-367-5p, hsa-miR-424-5p, hsa-miR-153-5p, hsa-miR-3149, hsa-miR-3188, hsa-miR-4276, hsa-miR-744-5p, hsa-miR-183-5p, hsa-miR-26b-3p, hsa-miR-3666, hsa-miR-5572, hsa-miR-126-5p, hsa-miR-6738-5p, hsa-miR-3610, hsa-miR-548c-3p, hsa-miR-361-3p, hsa-miR-338-5p,
hsa-miR-2277-3p, hsa-miR-4769-3p, hsa-miR-4756-5p, hsa-miR-4427, hsa-miR-20a-5p, hsa-miR-5008-5p, hsa-miR-885-5p, hsa-miR-4744, hsa-miR-92b-3p, hsa-miR-6860, hsa-miR-155-5p, hsa-miR-5692b, hsa-miR-6866-3p, hsa-miR-421, hsa-miR-30c-5p, hsa-miR-648, hsa-miR-301a-3p, hsa-miR-5186, hsa-miR-3163, hsa-miR-6783-3p, hsa-miR-92b-5p, hsa-miR-519d-3p, hsa-miR-550b-3p, hsa-miR-6788-5p, hsa-miR-7161-5p,
hsa-miR-4458, hsa-miR-4313, hsa-miR-6749-3p, hsa-miR-377-5p, hsa-miR-661, hsa-miR-329-3p, hsa-miR-509-3p, hsa-miR-6726-5p, hsa-miR-3652, hsa-miR-221-3p, hsa-miR-1268a, hsa-miR-3124-3p, hsa-miR-6857-3p, hsa-miR-101-3p, hsa-miR-221-5p, hsa-miR-378g, hsa-miR-302a-5p, hsa-miR-873-3p, hsa-miR-30d-3p, hsa-miR-181b-5p, hsa-miR-8485, hsa-miR-26b-5p, hsa-miR-4718, hsa-miR-425-3p, hsa-miR-4284,
hsa-miR-942-3p, hsa-miR-6165, hsa-miR-6789-3p, hsa-miR-616-5p, hsa-miR-371a-5p, hsa-miR-4325, hsa-miR-522-3p, hsa-miR-1468-3p, hsa-miR-590-3p, hsa-miR-7109-3p, hsa-miR-33a-5p, hsa-miR-7154-3p, hsa-miR-103a-2-5p, hsa-miR-374b-3p, hsa-miR-548ae-3p, hsa-miR-4725-5p, hsa-miR-125a-3p, hsa-miR-3158-5p, hsa-miR-588, hsa-miR-7110-3p, hsa-miR-374b-5p, hsa-miR-6808-5p, hsa-miR-30a-3p, hsa-miR-3156-5p, hsa-miR-5006-5p,
hsa-miR-3680-3p, hsa-miR-1277-5p, hsa-miR-4295, hsa-miR-149-3p, hsa-miR-4288, hsa-miR-503-5p, hsa-miR-4501, hsa-miR-584-3p, hsa-miR-939-5p, hsa-miR-7152-5p, hsa-miR-4729, hsa-miR-4753-3p, hsa-miR-4282, hsa-miR-4742-3p, hsa-miR-181c-3p, hsa-miR-450b-3p, hsa-miR-760, hsa-miR-1236-3p, hsa-miR-5698, hsa-miR-8083, hsa-miR-6828-5p, hsa-miR-8055, hsa-miR-205-3p, hsa-miR-939-3p, hsa-miR-655-3p,
hsa-miR-6819-3p, hsa-miR-195-3p, hsa-miR-5195-5p, hsa-miR-188-3p, hsa-miR-4689, hsa-miR-6815-5p, hsa-miR-365a-3p, hsa-miR-122-3p, hsa-miR-4469, hsa-miR-5699-3p, hsa-miR-6852-5p, hsa-miR-6818-3p, hsa-miR-654-5p, hsa-miR-544a, hsa-miR-134-5p, hsa-miR-762, hsa-miR-4498, hsa-miR-125a-5p, hsa-miR-222-5p, hsa-miR-16-1-3p, hsa-miR-1299, hsa-miR-3689b-5p, hsa-miR-4432, hsa-miR-4999-5p, hsa-miR-196a-5p,
hsa-miR-4306, hsa-miR-548e-3p, hsa-miR-3116, hsa-miR-4638-3p, hsa-miR-6732-5p, hsa-miR-6737-5p, hsa-miR-3529-3p, hsa-miR-3529-5p, hsa-miR-148a-3p, hsa-miR-4311, hsa-miR-548e-5p, hsa-miR-340-5p, hsa-miR-4779, hsa-miR-124-3p, hsa-miR-543, hsa-miR-133b, hsa-miR-6778-5p, hsa-miR-4424, hsa-miR-3667-3p, hsa-miR-19a-3p, hsa-miR-485-5p, hsa-miR-139-5p, hsa-miR-5681a, hsa-miR-3074-5p, hsa-miR-1288-5p,
hsa-miR-5587-5p, hsa-miR-4508, hsa-miR-136-5p, hsa-miR-6893-5p, hsa-miR-6501-5p, hsa-miR-6838-3p, hsa-miR-4252, hsa-miR-33b-5p, hsa-miR-4651, hsa-miR-4421, hsa-miR-342-5p, hsa-miR-4478, hsa-miR-133a-3p, hsa-miR-5693, hsa-miR-4533, hsa-miR-6838-5p, hsa-miR-376b-3p, hsa-miR-5692a, hsa-miR-208b-5p, hsa-miR-6864-3p, hsa-miR-5700, hsa-miR-100-3p, hsa-miR-125b-5p, hsa-miR-125b-1-3p, hsa-miR-6870-5p,
hsa-miR-211-5p, hsa-miR-5194, hsa-miR-182-5p, hsa-miR-5694, hsa-miR-1228-3p, hsa-miR-6722-3p, hsa-miR-520d-5p, hsa-miR-3173-3p, hsa-miR-6842-5p, hsa-miR-100-5p, hsa-miR-93-3p, hsa-miR-25-3p, hsa-miR-335-5p, hsa-miR-6083, hsa-miR-4716-5p, hsa-miR-1266-5p, hsa-miR-365b-3p, hsa-miR-4639-5p, hsa-miR-3191-5p, hsa-miR-744-3p, hsa-let-7b-5p, hsa-miR-363-5p, hsa-miR-517a-3p, hsa-miR-6779-5p, hsa-miR-3689b-3p,
hsa-miR-888-5p, hsa-miR-376c-5p, hsa-miR-548x-5p, hsa-miR-455-5p, hsa-miR-3922-3p, hsa-miR-7162-3p, hsa-miR-339-5p, hsa-miR-4667-3p, hsa-miR-483-3p, hsa-miR-632, hsa-miR-6888-5p, hsa-miR-4534, hsa-miR-6842-3p, hsa-miR-4260, hsa-miR-6782-5p, hsa-miR-7-1-3p, hsa-miR-369-3p, hsa-miR-516a-5p, hsa-miR-4418, hsa-miR-6888-3p, hsa-miR-196a-3p, hsa-miR-208a-3p, hsa-miR-4694-3p, hsa-miR-5739, hsa-miR-6787-3p,
hsa-miR-7156-5p, hsa-miR-3941, hsa-miR-6747-3p, hsa-miR-29c-3p, hsa-miR-107, hsa-miR-8084, hsa-miR-141-5p, hsa-miR-411-5p, hsa-miR-1233-5p, hsa-miR-3162-3p, hsa-miR-6882-5p, hsa-miR-6872-3p, hsa-miR-3935, hsa-miR-1276, hsa-miR-3165, hsa-miR-6877-3p, hsa-miR-548bb-3p, hsa-miR-548f-3p, hsa-miR-154-3p, hsa-miR-30b-5p, hsa-miR-6747-5p, hsa-miR-6846-5p, hsa-miR-3141, hsa-miR-4736, hsa-miR-3622b-3p,
hsa-miR-6816-5p, hsa-miR-4517, hsa-miR-497-5p, hsa-miR-433-3p, hsa-miR-6857-5p, hsa-miR-496, hsa-miR-372-3p, hsa-let-7d-5p, hsa-miR-4720-3p, hsa-miR-511-3p, hsa-miR-5589-3p, hsa-miR-451a, hsa-miR-17-5p, hsa-miR-3646, hsa-miR-508-5p, hsa-miR-3975, hsa-miR-199a-5p, hsa-miR-7110-5p, hsa-miR-1205, hsa-miR-3690, hsa-miR-548as-3p, hsa-miR-625-5p, hsa-miR-135b-5p, hsa-miR-34a-5p, hsa-miR-6734-3p,
hsa-miR-144-3p, hsa-miR-4722-3p, hsa-miR-568, hsa-miR-3691-5p, hsa-miR-19b-1-5p, hsa-miR-10b-5p, hsa-miR-4738-3p, hsa-miR-6728-3p, hsa-miR-302b-3p, hsa-miR-6778-3p, hsa-miR-6128, hsa-let-7a-5p, hsa-miR-491-5p, hsa-miR-1253, hsa-miR-378e, hsa-miR-4793-3p, hsa-miR-4328, hsa-miR-520g-3p, hsa-miR-5695, hsa-miR-512-3p, hsa-miR-379-3p, hsa-miR-3681-3p, hsa-miR-4654, hsa-miR-658, hsa-miR-548at-3p,
hsa-miR-181c-5p, hsa-miR-6845-3p, hsa-miR-6503-3p, hsa-miR-4714-5p, hsa-miR-5187-3p, hsa-miR-4446-5p, hsa-miR-320a-3p, hsa-miR-627-3p, hsa-miR-548q, hsa-miR-7156-3p, hsa-miR-3148, hsa-miR-145-5p, hsa-miR-6848-5p, hsa-miR-541-3p, hsa-miR-6827-3p, hsa-miR-139-3p, hsa-miR-6853-3p, hsa-miR-556-5p, hsa-miR-548p, hsa-miR-4752, hsa-miR-7157-5p, hsa-miR-936, hsa-miR-1294, hsa-miR-6736-3p, hsa-miR-5682,
hsa-miR-6729-5p, hsa-miR-6809-3p, hsa-miR-1184, hsa-miR-4680-3p, hsa-miR-1181, hsa-miR-6728-5p, hsa-miR-7-5p, hsa-miR-1268b, hsa-miR-23b-3p, hsa-miR-624-3p, hsa-miR-2681-5p, hsa-miR-548d-3p, hsa-miR-6836-5p, hsa-miR-1912-3p, hsa-miR-646, hsa-miR-548ap-3p, hsa-miR-29b-3p, hsa-miR-6716-5p, hsa-miR-103a-3p, hsa-miR-4537, hsa-miR-7852-3p, hsa-miR-6876-5p, hsa-miR-24-3p, hsa-miR-296-3p, hsa-miR-497-3p,
hsa-miR-5692c, hsa-miR-5697, hsa-miR-98-5p, hsa-miR-585-3p, hsa-miR-299-3p, hsa-miR-6882-3p, hsa-miR-3126-5p, hsa-miR-670-5p, hsa-miR-452-5p, hsa-miR-598-5p, hsa-miR-542-3p, hsa-miR-6763-5p, hsa-miR-450a-1-3p, hsa-miR-577, hsa-miR-6891-5p, hsa-miR-4717-3p, hsa-miR-106b-5p, hsa-miR-431-5p, hsa-miR-5197-3p, hsa-miR-184, hsa-miR-4789-3p, hsa-miR-4664-5p, hsa-miR-515-5p, hsa-miR-548j-3p, hsa-miR-5196-3p,
hsa-miR-7853-5p, hsa-miR-4697-5p, hsa-miR-374a-5p, hsa-miR-29a-5p, hsa-miR-6865-5p, hsa-miR-1298-5p, hsa-miR-21-5p, hsa-miR-6858-3p, hsa-miR-3622b-5p, hsa-miR-3691-3p, hsa-miR-3924, hsa-miR-6134, hsa-miR-1233-3p, hsa-miR-5010-5p, hsa-miR-612, hsa-miR-300, hsa-miR-6078, hsa-miR-224-3p, hsa-miR-374a-3p, hsa-miR-4483, hsa-miR-196b-5p, hsa-miR-2053, hsa-miR-524-5p, hsa-miR-5011-3p, hsa-miR-5580-3p,
hsa-miR-1278, hsa-miR-200b-3p, hsa-miR-663a, hsa-miR-3133, hsa-miR-6827-5p, hsa-miR-5007-3p, hsa-miR-4763-3p, hsa-miR-143-3p, hsa-miR-4649-3p, hsa-miR-1910-5p, hsa-miR-4690-3p, hsa-miR-615-3p, hsa-miR-8052, hsa-miR-208a-5p, hsa-miR-4511, hsa-miR-3190-5p, hsa-miR-5680, hsa-miR-4488, hsa-miR-3922-5p, hsa-miR-6507-5p, hsa-miR-651-3p, hsa-miR-361-5p, hsa-miR-4683, hsa-miR-1226-3p, hsa-miR-637,
hsa-miR-940, hsa-miR-495-3p, hsa-miR-4768-5p, hsa-miR-766-3p, hsa-miR-6764-3p, hsa-miR-1910-3p, hsa-miR-506-3p, hsa-miR-548aa, hsa-miR-302d-3p, hsa-miR-586, hsa-miR-593-3p, hsa-miR-4450, hsa-miR-4676-3p, hsa-miR-518c-5p, hsa-miR-4692, hsa-miR-889-5p, hsa-miR-297, hsa-miR-138-2-3p, hsa-miR-6878-5p, hsa-miR-2861, hsa-miR-892c-5p, hsa-miR-224-5p, hsa-miR-33a-3p, hsa-miR-198, hsa-miR-3689e,
hsa-miR-1913, hsa-miR-149-5p, hsa-miR-1825, hsa-miR-1207-5p, hsa-miR-6807-5p, hsa-miR-4497, hsa-miR-6086, hsa-miR-4715-3p, hsa-miR-20b-5p, hsa-miR-5192, hsa-miR-6814-5p, hsa-miR-6510-3p, hsa-miR-665, hsa-miR-1304-5p, hsa-miR-671-5p, hsa-miR-7854-3p, hsa-miR-6831-5p, hsa-miR-25-5p, hsa-miR-4693-5p, hsa-miR-1293, hsa-miR-4659a-3p, hsa-miR-1284, hsa-miR-548az-5p, hsa-miR-4739, hsa-miR-4502,
hsa-miR-4257, hsa-miR-507, hsa-miR-8073, hsa-miR-376b-5p, hsa-miR-6873-3p, hsa-miR-769-3p, hsa-miR-101-5p, hsa-miR-5003-5p, hsa-miR-3664-5p, hsa-miR-4720-5p, hsa-miR-3928-3p, hsa-miR-548u, hsa-miR-106a-5p, hsa-miR-548g-3p, hsa-miR-548t-3p, hsa-miR-140-5p, hsa-miR-4524a-5p, hsa-miR-5002-3p, hsa-miR-5189-5p, hsa-miR-4710, hsa-miR-181d-5p, hsa-miR-148a-5p, hsa-miR-3925-3p, hsa-miR-2467-5p, hsa-miR-4728-5p,
hsa-miR-130b-3p, hsa-miR-6883-3p, hsa-miR-4706, hsa-miR-186-3p, hsa-miR-4254, hsa-miR-4455, hsa-miR-517c-3p, hsa-miR-4684-5p, hsa-miR-378f, hsa-miR-1252-3p, hsa-miR-222-3p, hsa-miR-574-3p, hsa-miR-526b-5p, hsa-miR-96-5p, hsa-miR-302c-3p, hsa-miR-548z, hsa-miR-6894-5p, hsa-miR-512-5p, hsa-miR-489-5p, hsa-miR-365b-5p, hsa-miR-6830-5p, hsa-miR-7150, hsa-miR-199b-3p, hsa-miR-138-5p, hsa-miR-192-3p,
hsa-miR-486-5p, hsa-miR-642a-5p, hsa-miR-409-3p, hsa-miR-6793-5p, hsa-miR-4719, hsa-miR-718, hsa-miR-1245b-3p, hsa-miR-548b-3p, hsa-miR-4735-5p, hsa-miR-4799-3p, hsa-miR-211-3p, hsa-miR-1304-3p, hsa-miR-32-5p, hsa-miR-2278, hsa-miR-4513, hsa-miR-548az-3p, hsa-miR-5011-5p, hsa-miR-6504-3p, hsa-miR-4693-3p, hsa-miR-4701-3p, hsa-miR-95-5p, hsa-miR-490-5p, hsa-miR-3150a-3p, hsa-miR-216a-3p, hsa-miR-6771-3p,
hsa-miR-378a-3p, hsa-miR-410-3p, hsa-miR-30c-2-3p, hsa-miR-2117, hsa-miR-451b, hsa-miR-1225-3p, hsa-miR-6811-3p, hsa-miR-519e-5p, hsa-miR-1908-5p, hsa-miR-3609, hsa-miR-6867-5p, hsa-miR-6787-5p, hsa-miR-377-3p, hsa-miR-6132, hsa-miR-432-5p, hsa-miR-4635, hsa-miR-5191, hsa-miR-365a-5p, hsa-miR-6720-5p, hsa-miR-6855-3p, hsa-miR-4781-5p, hsa-miR-767-5p, hsa-miR-1250-3p, hsa-miR-7154-5p, hsa-miR-7855-5p,
hsa-miR-520h, hsa-miR-1229-3p, hsa-miR-6756-5p, hsa-miR-22-3p, hsa-miR-6780a-5p, hsa-miR-3184-5p, hsa-miR-6513-3p, hsa-miR-122-5p, hsa-miR-3978, hsa-miR-4307, hsa-miR-6895-3p, hsa-miR-6740-3p, hsa-miR-3672, hsa-miR-3913-5p, hsa-miR-1343-5p, hsa-miR-1273h-5p, hsa-miR-4772-3p, hsa-miR-4666a-5p, hsa-miR-574-5p, hsa-miR-6739-3p, hsa-miR-6817-5p, hsa-miR-3926, hsa-miR-5787, hsa-miR-3180-3p, hsa-miR-1178-5p,
hsa-miR-4787-5p, hsa-miR-576-5p, hsa-miR-6833-3p, hsa-miR-1248, hsa-miR-7-2-3p, hsa-miR-3065-5p, hsa-miR-302b-5p, hsa-miR-3662, hsa-miR-570-3p, hsa-miR-3621, hsa-miR-3664-3p, hsa-miR-5003-3p, hsa-miR-548n, hsa-miR-4749-5p, hsa-miR-1279, hsa-miR-6892-3p, hsa-miR-371b-5p, hsa-miR-660-3p, hsa-miR-4504, hsa-miR-4762-3p, hsa-miR-4776-3p, hsa-miR-675-3p, hsa-miR-4531, hsa-miR-129-5p, hsa-miR-5091,
hsa-miR-548aq-3p, hsa-miR-30d-5p, hsa-miR-379-5p, hsa-miR-302a-3p, hsa-miR-30e-3p, hsa-miR-146a-5p, hsa-let-7i-5p, hsa-miR-302d-5p, hsa-miR-152-3p, hsa-miR-4648, hsa-miR-8060, hsa-miR-411-3p, hsa-miR-1914-3p, hsa-miR-548aj-3p, hsa-miR-595, hsa-miR-183-3p, hsa-miR-6769a-5p, hsa-miR-548aw, hsa-miR-545-3p, hsa-miR-7111-5p, hsa-miR-3121-3p, hsa-miR-6824-3p, hsa-miR-8068, hsa-miR-181a-5p, hsa-miR-3972,
hsa-miR-202-3p, hsa-miR-3689a-3p, hsa-miR-206, hsa-miR-591, hsa-miR-4666b, hsa-miR-27a-5p, hsa-miR-4524b-5p, hsa-miR-185-3p, hsa-miR-6759-5p, hsa-miR-1292-3p, hsa-miR-17-3p, hsa-miR-3686, hsa-miR-132-3p, hsa-miR-301b-3p, hsa-miR-3665, hsa-miR-6785-5p, hsa-miR-6511a-5p, hsa-let-7e-5p, hsa-miR-8056, hsa-miR-3671, hsa-miR-6733-3p, hsa-miR-4476, hsa-miR-130b-5p, hsa-miR-2276-5p, hsa-miR-26a-5p,
hsa-miR-3934-5p, hsa-miR-5586-3p, hsa-miR-3939, hsa-miR-4644, hsa-miR-6765-5p, hsa-miR-561-3p, hsa-miR-3927-3p, hsa-miR-6766-5p, hsa-miR-657, hsa-miR-30c-1-3p, hsa-miR-3175, hsa-miR-4262, hsa-miR-200c-3p, hsa-miR-3689c, hsa-miR-575, hsa-miR-4514, hsa-miR-4797-5p, hsa-miR-204-5p, hsa-miR-6727-3p, hsa-miR-15a-5p, hsa-miR-484, hsa-miR-765, hsa-miR-607, hsa-miR-1207-3p, hsa-miR-193b-3p,
hsa-miR-877-5p, hsa-miR-509-5p, hsa-miR-19b-2-5p, hsa-miR-548g-5p, hsa-miR-31-5p, hsa-miR-150-5p, hsa-miR-3944-5p, hsa-miR-195-5p, hsa-miR-943, hsa-miR-4649-5p, hsa-miR-378h, hsa-miR-4668-5p, hsa-miR-4676-5p, hsa-miR-340-3p, hsa-miR-5006-3p, hsa-miR-1227-3p, hsa-miR-4492, hsa-miR-6819-5p, hsa-miR-6812-5p, hsa-miR-218-5p, hsa-miR-29a-3p, hsa-miR-4643, hsa-miR-580-5p, hsa-miR-4500, hsa-miR-548ac,
hsa-miR-4310, hsa-miR-589-3p, hsa-miR-6742-3p, hsa-miR-4645-5p, hsa-miR-6716-3p, hsa-miR-4277, hsa-miR-20a-3p, hsa-miR-92a-3p, hsa-miR-548t-5p, hsa-miR-759, hsa-miR-449b-5p, hsa-miR-5187-5p, hsa-miR-296-5p, hsa-miR-6769b-5p, hsa-miR-3199, hsa-miR-4677-5p, hsa-miR-652-3p, hsa-miR-128-3p, hsa-miR-383-3p, hsa-miR-4673, hsa-miR-92a-2-5p, hsa-miR-548ay-3p, hsa-miR-6889-5p, hsa-miR-342-3p, hsa-miR-3153,
hsa-miR-620, hsa-miR-2115-3p, hsa-miR-7703, hsa-miR-501-5p, hsa-miR-892c-3p, hsa-miR-3136-5p, hsa-miR-4452, hsa-miR-423-5p, hsa-miR-6752-5p, hsa-miR-544b, hsa-miR-6738-3p, hsa-miR-4787-3p, hsa-miR-106a-3p, hsa-miR-509-3-5p, hsa-miR-920, hsa-miR-5001-5p, hsa-miR-372-5p, hsa-miR-330-3p, hsa-miR-454-3p, hsa-miR-7847-3p, hsa-miR-4655-5p, hsa-miR-380-3p, hsa-miR-4695-5p, hsa-miR-6799-5p, hsa-miR-8077,
hsa-miR-3196, hsa-miR-548s, hsa-miR-5588-5p, hsa-miR-324-3p, hsa-miR-1537-5p, hsa-miR-9-5p, hsa-miR-154-5p, hsa-miR-15b-5p, hsa-miR-6890-3p, hsa-miR-4786-5p, hsa-miR-1237-5p, hsa-miR-766-5p, hsa-miR-4679, hsa-miR-6512-3p, hsa-miR-3614-3p, hsa-miR-887-5p, hsa-miR-4291, hsa-miR-450b-5p, hsa-miR-148b-3p, hsa-miR-1827, hsa-miR-30b-3p, hsa-miR-152-5p, hsa-miR-4799-5p, hsa-miR-1262, hsa-miR-378a-5p,
hsa-miR-27a-3p, hsa-miR-6837-3p, hsa-miR-7977, hsa-miR-378b, hsa-miR-5685, hsa-miR-449a, hsa-miR-875-3p, hsa-miR-383-5p, hsa-miR-6513-5p, hsa-miR-433-5p, hsa-miR-3622a-3p, hsa-miR-6733-5p, hsa-miR-6514-3p, hsa-miR-625-3p, hsa-miR-4768-3p, hsa-miR-499a-5p, hsa-miR-3612, hsa-miR-378c, hsa-miR-423-3p, hsa-miR-500b-3p, hsa-miR-6774-5p, hsa-miR-600, hsa-miR-6802-5p, hsa-miR-4438, hsa-miR-3118,
hsa-miR-126-3p, hsa-miR-99a-5p, hsa-miR-34b-3p, hsa-miR-877-3p, hsa-miR-6884-5p, hsa-miR-1909-3p, hsa-miR-6840-3p, hsa-miR-6800-3p, hsa-miR-4428, hsa-miR-10a-5p, hsa-miR-186-5p, hsa-miR-6870-3p, hsa-miR-190a-3p, hsa-miR-3976, hsa-miR-3194-5p, hsa-miR-320c, hsa-miR-382-3p, hsa-miR-5688, hsa-miR-6873-5p, hsa-let-7c-5p, hsa-miR-4722-5p, hsa-miR-3187-5p, hsa-miR-6736-5p, hsa-miR-6847-3p, hsa-miR-130a-3p,
hsa-miR-4723-5p, hsa-miR-494-3p, hsa-miR-376a-3p, hsa-miR-6074, hsa-miR-7849-3p, hsa-miR-8070, hsa-miR-486-3p, hsa-miR-1305, hsa-miR-381-3p, hsa-miR-1470, hsa-miR-1247-3p, hsa-miR-4279, hsa-miR-422a, hsa-miR-650, hsa-miR-4263, hsa-miR-647, hsa-miR-223-5p, hsa-miR-3973, hsa-miR-4775, hsa-miR-4447, hsa-miR-2110, hsa-miR-3122, hsa-miR-4486, hsa-miR-582-5p, hsa-miR-8085,
hsa-miR-19a-5p, hsa-miR-6849-3p, hsa-miR-578, hsa-miR-105-5p, hsa-miR-338-3p, hsa-miR-659-3p, hsa-miR-587, hsa-miR-548ar-3p, hsa-miR-5089-3p, hsa-miR-664a-3p, hsa-miR-6720-3p, hsa-miR-518a-5p, hsa-miR-6069, hsa-miR-1295b-5p, hsa-miR-3688-3p, hsa-miR-4700-3p, hsa-miR-6883-5p, hsa-miR-367-3p, hsa-miR-374c-5p, hsa-miR-6748-5p, hsa-miR-373-5p, hsa-miR-4430, hsa-miR-4789-5p, hsa-miR-326, hsa-miR-192-5p,
hsa-miR-1296-5p, hsa-miR-567, hsa-miR-708-3p, hsa-miR-18a-3p, hsa-miR-6090, hsa-miR-335-3p, hsa-miR-3689a-5p, hsa-miR-147a, hsa-miR-1180-3p, hsa-miR-635, hsa-miR-378i, hsa-miR-142-3p, hsa-miR-527, hsa-miR-4528, hsa-miR-3675-5p, hsa-miR-144-5p, hsa-miR-3129-5p, hsa-miR-3678-3p, hsa-miR-1270, hsa-miR-6089, hsa-miR-6754-5p, hsa-miR-362-3p, hsa-miR-6871-3p, hsa-miR-3615, hsa-miR-548ah-3p
